sex differentiation
Drosophila melanogaster, Gene Ontology annotations

The establishment of the sex of an organism by physical differentiation.

Identifier: GO:0007548
Parent terms: is a developmental process involved in reproduction
Child terms with annotated genes: genital disc sexually dimorphic development (5); development of primary sexual characteristics (50); female sex differentiation (23); male sex differentiation (31); sex-specific pigmentation (3); genitalia development (33)
Aspect: biological process
Evidence codes: IBA biological aspect of ancestor; IEA electronic annotation; IEP expression pattern; IGI genetic interaction; IMP mutant phenotype; NAS non-traceable author statement; TAS traceable author statement

Genes annotated directly (20):
- vir (virilizer): involved in, NAS PMID:34145251
- fl(2)d (female lethal d): involved in, NAS PMID:34145251
- Hakai (hakai): involved in, NAS PMID:34145251
- Yp3 (Yolk protein 3): involved in, NAS PMID:10648226
- Yp2 (Yolk protein 2): involved in, NAS PMID:10648226; TAS PMID:12350340
- Sxl (Sex lethal): involved in, TAS PMID:12350340
- ix (intersex): involved in, TAS PMID:12000098
- bab1 (bric a brac 1): involved in, IGI with abd-A PMID:11117736; IGI with Abd-B PMID:11117736; IMP PMID:11117736; TAS PMID:12350340
- nito (spenito): involved in, NAS PMID:34145251
- Mettl3 (Methyltransferase like 3): involved in, NAS PMID:34145251
- Yp1 (Yolk protein 1): involved in, NAS PMID:10648226; TAS PMID:12350340
- sli (slit): involved in, IEA
- janA (janus A): involved in, IEP PMID:2503707
- Mettl14 (Methyltransferase like 14): involved in, NAS PMID:34145251
- N (Notch): involved in, IEA
- janB (janus B): involved in, IEP PMID:2503707
- hid (head involution defective): involved in, IMP PMID:12919673
- Flacc (Fl(2)d-associated complex component): involved in, NAS PMID:34145251
- Doa (Darkener of apricot): involved in, IGI with tra PMID:9885562; IGI with tra2 PMID:9885562; IMP PMID:9885562
- her (hermaphrodite): involved in, TAS PMID:12350340

Genes annotated directly: involved in, IBA (4):
- dmrt11E (doublesex-Mab related 11E)
- dmrt93B (doublesex-Mab related 93B)
- dsx (doublesex)
- dmrt99B (doublesex-Mab related 99B)

Complexes and other annotated entities (1):
- N6-methyladenosine methyltransferase complex: involved in, NAS PMID:34145251

Further genes annotated to more specific terms (82):
- otk2 (off-track2)
- hep (hemipterous)
- eya (eyes absent)
- dsh (dishevelled)
- ena (enabled)
- wg (wingless)
- thr (three rows)
- hh (hedgehog)
- salm (spalt major)
- Hrb87F (Heterogeneous nuclear ribonucleoprotein at 87F)
- fru (fruitless)
- Abd-B (Abdominal B)
- br (broad)
- rib (ribbon)
- LanB1 (LanB1)
- InR (Insulin-like receptor)
- hyd (hyperplastic discs)
- nclb (no child left behind)
- robo3 (roundabout 3)
- mid (midline)
- robo1 (roundabout 1)
- lola (longitudinals lacking)
- ct (cut)
- foi (fear-of-intimacy)
- stil (stand still)
- mir-124 (mir-124 stem loop)
- TfAP-2 (Transcription factor AP-2)
- ptc (patched)
- ken (ken and barbie)
- scw (screw)
- Uvrag (UV-resistance associated gene)
- scaf (scarface)
- mys (myospheroid)
- tra (transformer)
- tin (tinman)
- shg (shotgun)
- Dr (Drop)
- pim (pimples)
- dpp (decapentaplegic)
- rpr (reaper)
- Pvr (PDGF- and VEGF-receptor related)
- Fas2 (Fasciclin 2)
- PI31 (Proteasome inhibitor 31 kDa)
- inaC (inactivation no afterpotential C)
- Hmgcr (HMG Coenzyme A reductase)
- bab2 (bric a brac 2)
- mTor (mechanistic Target of rapamycin)
- wb (wing blister)
- SmB (Small ribonucleoprotein particle protein SmB)
- Invadolysin (invadolysin)
- Myo31DF (Myosin 31DF)
- fz2 (frizzled 2)
- tsr (twinstar)
- lz (lozenge)
- Vps25 (Vacuolar protein sorting 25)
- Wnt4 (Wnt oncogene analog 4)
- Btk (Bruton tyrosine kinase)
- salr (spalt-related)
- dac (dachshund)
- htl (heartless)
- tnc (tenectin)
- Rab5 (Rab5)
- Myo61F (Myosin 61F)
- robo2 (roundabout 2)
- raw (raw)
- tj (traffic jam)
- aop (anterior open)
- bsk (basket)
- slpr (slipper)
- Dll (Distal-less)
- Srrm1 (Serine-arginine repetitive matrix 1)
- PDZ-GEF (PDZ domain-containing guanine nucleotide exchange factor)
- ftz (fushi tarazu)
- Lam (Lamin)
- puc (puckered)
- abd-A (abdominal A)
- Nup107 (Nucleoporin 107kD)
- Sox100B (Sox100B)
- Egfr (Epidermal growth factor receptor)
- Six4 (Six4)
- en (engrailed)
- otk (off-track)
